proteasome complex
Dictyostelium discoideum, Gene Ontology annotations

A large multisubunit complex which catalyzes protein degradation, found in eukaryotes, archaea and some bacteria. In eukaryotes, this complex consists of the barrel shaped proteasome core complex and one or two associated proteins or complexes that act in regulating entry into or exit from the core.

Identifier: GO:0000502
Synonyms: proteasome
Parent terms: is a intracellular protein-containing complex; is a endopeptidase complex
Child terms with annotated genes: proteasome core complex (16); proteasome accessory complex (23); cytosolic proteasome complex (2)
Aspect: cellular component
Evidence codes: IBA biological aspect of ancestor; IEA electronic annotation; ISS sequence or structural similarity

Genes annotated directly (2):
- DDB_G0287633 (DSS1/SEM1 family protein): part of, IBA
- psmD3 (26S proteasome non-ATPase regulatory subunit 3): part of, IEA; ISS

Genes annotated directly: part of, IEA (6):
- psmA2 (20S proteasome subunit alpha-2)
- psmB5 (20S proteasome subunit beta-5)
- psmD1 (26S proteasome non-ATPase regulatory subunit 1)
- psmD12 (26S proteasome non-ATPase regulatory subunit 12)
- psmD2 (26S proteasome non-ATPase regulatory subunit 2)
- psmD6 (26S proteasome non-ATPase regulatory subunit 6)

Genes annotated directly: part of, ISS (5):
adrm1-1 adrm1-2 psmC2 psmD14 psmD4

Further genes annotated to more specific terms (27):
DDB_G0269282, DDB_G0288593, psmA1, psmA3, psmA4, psmA5, psmA6, psmA7, psmB1, psmB2, psmB3, psmB4-1, psmB4-2, psmB6, psmB7, psmC1, psmC3, psmC4, psmC5, psmC6, psmD11, psmD13, psmD7, psmD8-1, psmD8-2,
psmD9, psmE3
